Carotid Stenosis
Homo sapiens, DisGeNET, curated associations

UMLS: C0007282
Class: Disease or Syndrome

Associated genes (5):
- APOE (apolipoprotein E): score 0.33; CTD; 1 papers
- SPP1 (secreted phosphoprotein 1): score 0.32; CTD; 1 papers
- TNFRSF11B (TNF receptor superfamily member 11b): score 0.31; CTD; 1 papers
- CXCL9 (C-X-C motif chemokine ligand 9): score 0.30; CTD; 1 papers
- CLEC11A (C-type lectin domain containing 11A): score 0.30; CTD; 1 papers
